GO term: 4-hydroxy-3-all-trans-polyprenylbenzoate oxygenase activity
Species: Bos taurus
Database: Gene Ontology annotations
Description: Catalysis of the reaction: 4-hydroxy-3-all-trans-polyprenylbenzoate + 2 H+ + O2 + 2 reduced [2Fe-2S]-[ferredoxin] = 3,4-dihydroxy-5-all-trans-polyprenylbenzoate + H2O + 2 oxidized [2Fe-2S]-[ferredoxin].
Identifier: GO:0106364
Parent terms: is a oxidoreductase activity, acting on paired donors, with incorporation or reduction of molecular oxygen, reduced iron-sulfur protein as one donor, and incorporation of one atom of oxygen
Aspect: molecular function
Evidence codes: IEA electronic annotation; ISS sequence or structural similarity

Genes annotated directly (1):
- COQ6 (coenzyme Q6, monooxygenase): enables, IEA; ISS
